GO term: protein-containing complex disassembly
Species: Arabidopsis thaliana
Database: Gene Ontology annotations
Description: The disaggregation of a protein-containing macromolecular complex into its constituent components.
Identifier: GO:0032984
Synonyms: protein complex disassembly
Parent terms: is a cellular component disassembly; is a protein-containing complex organization
Child terms with annotated genes: translational termination (15); protein-DNA complex disassembly (2); protein-RNA complex disassembly (2); SNARE complex disassembly (3); protein depolymerization (24); vesicle uncoating (7); autophagosome maturation (14); exon-exon junction complex disassembly (1)
Aspect: biological process
Evidence codes: IDA direct assay; IEA electronic annotation

Genes annotated directly (1):
- PUX1 (plant UBX domain-containing protein 1): acts upstream of or within, IDA PMID:15498773 | involved in, IDA PMID:17190830; IEA

Further genes annotated to more specific terms (68):
ABCE1, ABCE2, ADF1, ADF10, ADF11, ADF2, ADF3, ADF4, ADF5, ADF6, ADF7, ADF8, ADF9, ALPHA-SNAP1, ALPHA-SNAP2, APG12B, APG3, APG8A, APG8H, AT1G05910, AT1G11160, AT1G18070, AT1G18550, AT1G21660, AT1G30280,
AT1G33330, AT1G56350, AT1G62850, AT2G01330, AT2G42330, AT2G47020, AT3G01015, AT3G13440, AT3G15120, AT3G16060, AT3G18060, AT3G45990, AT4G12770, AT4G12780, AT4G36520, AT5G08390, AT5G23430, AtCDC48B, AtCDC48C, ATG12A, ATG8B, ATG8C, ATG8D, ATG8E, ATG8F,
ATG8G, ATG8H, AUL1, CDC48, DWA3, ERF1-1, ERF1-2, ERF1-3, HCF109, JAC1, KINESIN-13A, NSF, PrfB3, PYM, RRF, STIPL1, VLN4, VLN5
